Relations of Homo sapiens HMGB3P1 in curated interaction databases, through Pathway Commons

HMGB3P1 interacts with AGR2 (BioGRID) [PMID 30575818]; BANP (BioGRID) [PMID 25416956]; CAND1 (BioGRID) [PMID 21145461]; CHMP4C (BioGRID) [PMID 25416956]; COPS5 (BioGRID) [PMID 21145461]; CUL3 (BioGRID) [PMID 21145461]; FASN (BioGRID) [PMID 33961781]; UQCRH (BioGRID) [PMID 33961781].